arrhythmogenic right ventricular dysplasia 1
Homo sapiens, Rat Genome Database disease ontology annotations

An arrhythmogenic right ventricular dysplasia that has material basis in heterozygous mutation in the TGFB3 gene on chromosome 14q24.

Identifier: DOID:0110070
Synonyms: ARRHYTHMOGENIC RIGHT VENTRICULAR CARDIOMYOPATHY 1; ARRHYTHMOGENIC RIGHT VENTRICULAR CARDIOMYOPATHY, TYPE 1; ARVC1; ARVD1; familial arrhythmogenic right ventricular dysplasia 1
Parent terms: is a arrhythmogenic right ventricular cardiomyopathy; is a autosomal dominant disease
Evidence codes: EXP inferred from experiment; IAGP association of genotype and phenotype

Genes annotated directly (6):
- DSC2 (desmocollin 2): IAGP from ClinVar PMID:19863551; IAGP from ClinVar PMID:25741868
- DSP (desmoplakin): IAGP from ClinVar PMID:25741868
- PKP2 (plakophilin 2): IAGP from ClinVar PMID:25741868
- PLEC (plectin): IAGP from ClinVar PMID:25741868
- RYR2 (ryanodine receptor 2): IAGP from ClinVar PMID:25741868
- TGFB3 (transforming growth factor beta 3): EXP from CTD; IAGP from ClinVar; IAGP from OMIM; 5 more
